Organism: Danio rerio
Source: Gene Ontology annotations
Aspect: molecular function
Evidence codes: IBA biological aspect of ancestor; IDA direct assay; IEA electronic annotation

Genes annotated directly (1):
- traf3ip2b (TRAF3 interacting protein 2b): enables, IDA PMID:21643828

Genes annotated directly: enables, IBA (8):
- axin1 (axin 1)
- axin2 (axin 2 (conductin, axil))
- gabarapa (GABA type A receptor-associated protein a)
- rhobtb3 (Rho related BTB domain containing 3)
- spop (speckle type BTB/POZ protein)
- spopla (speckle type BTB/POZ protein like a)
- spoplb (speckle type BTB/POZ protein like b)
- ubox5 (U-box domain containing 5)

Genes annotated directly: enables, IEA; IBA (4):
- cul2 (cullin 2)
- cul3a (cullin 3a)
- cul4b (cullin 4B)
- cul5a (cullin 5a)

Genes annotated directly: enables, IEA (7):
erlin2, cul5b, erlin1, ube2wb, cul4a, ube2wa, cacul1

GO term: ubiquitin protein ligase binding
Binding to a ubiquitin protein ligase enzyme, any of the E3 proteins.
Identifier: GO:0031625
Synonyms: ubiquitin ligase binding
Parent terms: is a ubiquitin-like protein ligase binding
